# floor plate morphogenesis

Organism: Mus musculus
Source: Gene Ontology annotations
Aspect: biological process
Evidence codes: IMP mutant phenotype

The process in which the anatomical structure of the floor plate is generated and organized.

Genes annotated directly (1):
- Nodal (nodal growth differentiation factor): acts upstream of or within, IMP PMID:11311163

Further genes annotated to more specific terms (3):
Cdk20, Gli2, Ift38

Identifier: GO:0033505
Parent terms: is a embryonic morphogenesis; is a tissue morphogenesis; part of floor plate development
Child terms with annotated genes: floor plate formation (3)
